# MHC class I peptide loading complex (GO:0042824)

Organism: Homo sapiens
Source: miEAA, GO Annotations indirect mature

microRNAs (242):
hsa-miR-6782-5p hsa-miR-16-2-3p hsa-miR-100-5p hsa-miR-6742-3p hsa-miR-6883-5p hsa-miR-139-3p hsa-miR-765 hsa-miR-4697-5p hsa-miR-216a-5p hsa-miR-3921 hsa-miR-5694 hsa-miR-888-5p hsa-miR-4533 hsa-miR-4524a-3p hsa-miR-203a-3p hsa-miR-3152-5p hsa-miR-320a-3p hsa-miR-20b-5p hsa-miR-6797-5p hsa-miR-423-3p hsa-miR-3609 hsa-miR-6889-5p hsa-miR-5010-5p hsa-miR-31-5p hsa-miR-6079
hsa-miR-5192 hsa-miR-637 hsa-miR-342-3p hsa-miR-3662 hsa-miR-6133 hsa-miR-5010-3p hsa-miR-8082 hsa-miR-411-3p hsa-miR-6846-5p hsa-miR-129-5p hsa-miR-665 hsa-miR-7111-5p hsa-miR-6857-5p hsa-miR-338-3p hsa-miR-7-5p hsa-miR-5690 hsa-miR-6894-5p hsa-miR-324-3p hsa-miR-106a-5p hsa-miR-4763-3p hsa-miR-1298-5p hsa-miR-6792-5p hsa-miR-6732-5p hsa-miR-501-3p hsa-miR-149-5p
hsa-miR-4447 hsa-miR-6127 hsa-miR-4668-5p hsa-miR-875-3p hsa-miR-595 hsa-miR-6870-5p hsa-miR-3167 hsa-miR-5590-3p hsa-miR-519d-5p hsa-miR-1321 hsa-miR-3646 hsa-miR-18a-3p hsa-miR-8085 hsa-miR-4739 hsa-miR-4537 hsa-miR-3973 hsa-miR-568 hsa-miR-5681a hsa-miR-6854-5p hsa-miR-4518 hsa-miR-615-3p hsa-miR-502-3p hsa-miR-106b-5p hsa-miR-520g-3p hsa-miR-519e-5p
hsa-miR-766-5p hsa-miR-4670-3p hsa-miR-6124 hsa-miR-4323 hsa-miR-519d-3p hsa-miR-4297 hsa-miR-380-3p hsa-miR-4468 hsa-miR-148a-5p hsa-miR-93-5p hsa-miR-4653-5p hsa-miR-3141 hsa-miR-6777-5p hsa-miR-383-3p hsa-miR-524-5p hsa-miR-5698 hsa-miR-526b-3p hsa-miR-4706 hsa-miR-4723-5p hsa-miR-379-3p hsa-miR-2110 hsa-miR-5581-5p hsa-miR-6722-3p hsa-miR-146a-3p hsa-miR-328-3p
hsa-miR-4488 hsa-miR-412-3p hsa-miR-96-3p hsa-miR-1343-3p hsa-miR-1909-3p hsa-miR-7154-3p hsa-miR-6771-3p hsa-miR-4756-5p hsa-miR-20a-5p hsa-miR-6864-3p hsa-miR-3664-3p hsa-miR-4778-3p hsa-miR-4263 hsa-miR-4779 hsa-miR-1266-5p hsa-miR-6810-5p hsa-miR-5685 hsa-miR-5197-3p hsa-miR-625-5p hsa-miR-3148 hsa-miR-515-5p hsa-miR-6849-3p hsa-miR-6738-5p hsa-miR-4534 hsa-miR-6783-3p
hsa-miR-1908-5p hsa-miR-148b-3p hsa-miR-516a-5p hsa-miR-4472 hsa-miR-6077 hsa-miR-4796-3p hsa-miR-6716-3p hsa-miR-1248 hsa-miR-646 hsa-miR-6825-5p hsa-miR-4774-3p hsa-miR-597-3p hsa-miR-486-3p hsa-miR-1-3p hsa-miR-520h hsa-miR-6721-5p hsa-miR-6876-5p hsa-miR-6499-3p hsa-miR-6852-5p hsa-miR-6129 hsa-miR-4428 hsa-miR-301a-5p hsa-miR-494-3p hsa-miR-1207-5p hsa-miR-4651
hsa-miR-92a-2-5p hsa-miR-4804-3p hsa-miR-330-5p hsa-miR-1245b-3p hsa-miR-142-5p hsa-miR-4665-5p hsa-miR-663a hsa-miR-152-3p hsa-miR-6785-5p hsa-miR-4693-3p hsa-miR-4728-5p hsa-miR-6842-5p hsa-miR-8060 hsa-miR-218-5p hsa-miR-17-5p hsa-miR-876-5p hsa-miR-3133 hsa-miR-1275 hsa-miR-6840-3p hsa-miR-6766-5p hsa-miR-1292-3p hsa-miR-7847-3p hsa-miR-548ah-5p hsa-miR-6851-3p hsa-miR-3672
hsa-miR-16-5p hsa-miR-2278 hsa-miR-9-5p hsa-miR-3134 hsa-miR-2113 hsa-miR-346 hsa-miR-183-5p hsa-miR-4530 hsa-miR-4525 hsa-miR-1910-5p hsa-miR-6848-5p hsa-miR-186-5p hsa-miR-450a-2-3p hsa-miR-6130 hsa-miR-3116 hsa-miR-124-3p hsa-miR-4273 hsa-miR-1225-3p hsa-miR-767-5p hsa-miR-3179 hsa-miR-6756-5p hsa-miR-6731-5p hsa-miR-1291 hsa-miR-1249-5p hsa-miR-149-3p
hsa-miR-4476 hsa-miR-4502 hsa-miR-4749-5p hsa-miR-4740-3p hsa-miR-148a-3p hsa-miR-6838-3p hsa-miR-4690-3p hsa-miR-744-5p hsa-miR-7110-5p hsa-miR-4685-5p hsa-miR-122-5p hsa-miR-6878-5p hsa-miR-301b-5p hsa-miR-1253 hsa-miR-4756-3p hsa-miR-509-3p hsa-miR-6837-5p hsa-miR-21-5p hsa-miR-4327 hsa-miR-6752-5p hsa-miR-195-3p hsa-miR-1290 hsa-miR-3175 hsa-miR-5194 hsa-miR-6787-5p
hsa-miR-491-3p hsa-miR-4510 hsa-miR-30a-5p hsa-miR-6775-3p hsa-miR-4495 hsa-miR-1237-5p hsa-miR-939-3p hsa-miR-608 hsa-miR-6783-5p hsa-miR-340-5p hsa-miR-1252-3p hsa-miR-561-3p hsa-miR-5586-5p hsa-miR-520d-5p hsa-miR-1914-3p hsa-miR-1246 hsa-miR-4802-3p
